Gene list: Metastatic Urothelial Carcinoma
Species: Homo sapiens
Database: Harmonizome dataset DisGeNET Gene-Disease Associations
Link: https://www.disgenet.org/browser/0/1/0/C4288754
Set type: disease
Association: gene-disease associations curated from genetic association studies
Measurement: genetic association by data aggregation from genome-wide association and other genetic association studies

Genes (28):
- ABO (ABO, alpha 1-3-N-acetylgalactosaminyltransferase and alpha 1-3-galactosyltransferase)
- AKT1 (AKT serine/threonine kinase 1)
- AR (androgen receptor)
- AZIN2 (antizyme inhibitor 2)
- CD274 (CD274 molecule)
- EGFR (epidermal growth factor receptor)
- ERBB2 (erb-b2 receptor tyrosine kinase 2)
- FGFR1 (fibroblast growth factor receptor 1)
- FGFR3 (fibroblast growth factor receptor 3)
- FOLH1 (folate hydrolase 1)
- GADL1 (GAD like acidic amino acid decarboxylase 1)
- GATA3 (GATA binding protein 3)
- HSPB1 (heat shock protein family B (small) member 1)
- HSPB2 (heat shock protein family B (small) member 2)
- HSPB3 (heat shock protein family B (small) member 3)
- IDO1 (indoleamine 2,3-dioxygenase 1)
- JTB (jumping translocation breakpoint)
- MAPK8IP2 (mitogen-activated protein kinase 8 interacting protein 2)
- NECTIN4 (nectin cell adhesion molecule 4)
- NF2 (NF2, moesin-ezrin-radixin like (MERLIN) tumor suppressor)
- NR1I2 (nuclear receptor subfamily 1 group I member 2)
- PDCD1 (programmed cell death 1)
- SMUG1 (single-strand-selective monofunctional uracil-DNA glycosylase 1)
- TEX10 (testis expressed 10)
- THBD (thrombomodulin)
- TP53 (tumor protein p53)
- VEGFA (vascular endothelial growth factor A)
- WDR18 (WD repeat domain 18)
